Organism: Homo sapiens
Source: Harmonizome dataset InterPro Predicted Protein Domain Annotations
Set type: protein domain
Association: protein-protein domain associations by sequence similarity to domain signatures
Measurement: association by computational motif search

Genes (19):
- WNT8B (Wnt family member 8B)
- WNT2 (Wnt family member 2)
- WNT7A (Wnt family member 7A)
- WNT7B (Wnt family member 7B)
- WNT3 (Wnt family member 3)
- WNT3A (Wnt family member 3A)
- WNT10B (Wnt family member 10B)
- WNT5A (Wnt family member 5A)
- WNT1 (Wnt family member 1)
- WNT11 (Wnt family member 11)
- WNT5B (Wnt family member 5B)
- WNT4 (Wnt family member 4)
- WNT16 (Wnt family member 16)
- WNT2B (Wnt family member 2B)
- WNT6 (Wnt family member 6)
- WNT9B (Wnt family member 9B)
- WNT8A (Wnt family member 8A)
- WNT9A (Wnt family member 9A)
- WNT10A (Wnt family member 10A)

Set: Wnt protein, conserved site
Link: https://www.ebi.ac.uk/interpro/entry/IPR018161
